Organism: Candida tropicalis MYA-3404
Source: Gene Ontology annotations
Aspect: cellular component
Evidence codes: IEA electronic annotation

Genes annotated directly (1):
- CTRG_03053: located in, IEA

Further genes annotated to more specific terms (1):
CTRG_03254

GO term: mitochondrial ribosome
A ribosome found in the mitochondrion of a eukaryotic cell; contains a characteristic set of proteins distinct from those of cytosolic ribosomes.
Identifier: GO:0005761
Parent terms: is a organellar ribosome; part of mitochondrial matrix
Child terms with annotated genes: mitochondrial small ribosomal subunit (1)
